Organism: Gallus gallus
Source: Gene Ontology annotations
Aspect: biological process
Evidence codes: IBA biological aspect of ancestor; IEA electronic annotation; ISS sequence or structural similarity

Genes annotated directly (4):
- ANXA1 (annexin A1): involved in, IEA; ISS
- CD28 (CD28 molecule): involved in, IBA; IEA
- IL15 (interleukin 15): involved in, IBA
- TFRC (transferrin receptor): involved in, IEA; ISS

Genes annotated directly: involved in, IEA (10):
- TRAF6 (TNF receptor associated factor 6)
- TYK2 (tyrosine kinase 2)
- IL6ST (interleukin 6 signal transducer)
- NCKAP1L (NCK associated protein 1 like)
- CD3E (CD3 epsilon subunit of T-cell receptor complex)
- JAK2 (Janus kinase 2)
- NCK1 (NCK adaptor protein 1)
- CD276 (CD276 molecule)
- IL12B (interleukin 12B)
- PTPRC (protein tyrosine phosphatase, receptor type C)

Further genes annotated to more specific terms (10):
- CD81 (CD81 molecule)
- FADD (Fas associated via death domain)
- HHLA2 (HHLA2 member of B7 family)
- IGF1 (insulin like growth factor 1)
- IGF2 (insulin like growth factor 2)
- IGFBP2 (insulin like growth factor binding protein 2)
- IL2RA (interleukin 2 receptor subunit alpha)
- PTPN22 (protein tyrosine phosphatase non-receptor type 22)
- RASAL3 (RAS protein activator like 3)
- SHH (sonic hedgehog)

GO term: positive regulation of T cell proliferation
Any process that activates or increases the rate or extent of T cell proliferation.
Identifier: GO:0042102
Synonyms: positive regulation of T lymphocyte proliferation; positive regulation of T-lymphocyte proliferation; up regulation of T cell proliferation; up-regulation of T cell proliferation; upregulation of T cell proliferation
Parent terms: is a regulation of T cell proliferation; is a positive regulation of lymphocyte proliferation; is a positive regulation of T cell activation
Regulates: positively regulates T cell proliferation
Child terms with annotated genes: positive regulation of immature T cell proliferation (1); positive regulation of activated T cell proliferation (7); positive regulation of alpha-beta T cell proliferation (4)
